Gene set: CCK-81 (part 2 of 2)
Species: Homo sapiens
Database: Harmonizome dataset COSMIC Cell Line Gene Mutation Profiles
Description: cell line derived from large_intestine (Cancer Cell Line Encyclopedia)
Set type: cell line
Association: gene-cell line associations by mutation of gene in cell line
Measurement: gene mutation by data aggregation

Genes, continued:
EIF3A, CEP112, RGS7BP, CCDC140, CASKIN1, RTF2, PPFIA1, CAPN6, CNNM1, ABCB5, RELA, SCN2A, B2M, ZNF83, ZNF501, ELL3, BRD1, HPN, HNRNPC, ZNF48, CUL5, ANKRD30B, MBTPS1, HDX, NRSN1,
FGG, TBCK, TASP1, KMT2C, AGAP2, CISH, UBA1, PLAG1, PKN3, SNX31, SETBP1, ITGA8, DMTN, ZNF30, PARD3, ZNF273, ZNF841, HSH2D, AFAP1, BDKRB1, C2CD3, RIOK3, TBX6, RFX7, ASB17,
SLITRK6, SHMT2, TRIP10, PCED1B, LARGE2, XKR3, MTNR1A, ADCY9, DNAH17, SLC13A1, PHKA1, ATP13A1, PRPF40B, NOTCH3, TAOK2, SRGAP2, C1R, AQP6, ADAM32, DAGLA, ARHGEF5, POLR1A, PBX3, SSX7, TIGD4,
RNASE12, NET1, MYO15A, TDRD5, OR4F17, APOB, ICA1, OPHN1, NACA, M6PR, SLC12A5, MYO1E, BCKDHA, UBR2, GYG2, MUTYH, AHNAK2, CCDC107, SMARCE1, TRPS1, JAK3, VPS50, WDR82, DIPK1A, INPP5J,
CTAGE1, CWF19L1, HNRNPAB, CFD, ESRRG, IGDCC3, LIPE, ZNF99, SGSM1, ACSBG2, DPPA4, SEMA6B, MUC5AC, ZNF335, SMPD4, OR4K5, MYO9A, SLC75A1, STAM2, RHOA, LPIN2, ADGRL2, BCL9, PCNX2, JARID2,
JUNB, SEMA6D, COL20A1, EGFR, TFAP2E, PBXIP1, CELSR1, RHBDF1, TNFSF13B, TMEM87B, ULK4, STXBP5L, DAZL, BRD3, HDAC6, SIGLEC1, AMOT, PAX6, PANK1, MUC6, GPC3, BTK, OXSR1, NKG7, DTNA,
TBXA2R, DXO, CCDC146, ARAF, LSM12, CDHR2, DHX36, ITPRIP, ATP2B4, MCF2L, FOXD3, PITPNM3, KRTAP12-3, OSBPL3, MTCL1, ANKS1B, UNK, KIAA1191, GNL2, TNRC18, TTC38, ANKRD23, WBP4, PREP, BMP15,
EP400P1, CTSC, LGALS3BP, PAX5, ZNF184, IL16, GPRIN2, PLEKHF2, AIRE, LAMA2, CCNY, PDS5A, SP100, SLC12A1, TBCE, NSD2, GP2, JMJD7-PLA2G4B, MCRS1, PCDHB2, PHC2, PHC1P1, ENTREP3, MXRA5, PMS2,
ASCC3, EEF1D, EYS, CCDC73, FBXO6, RGS22, CRELD2, IER5, OSBPL6, FLYWCH1, SLC49A4, CACNA1E, PPP1R12B, H2BW2, ONECUT2, COBLL1, TPST2, PKD1, ATP8B3, MTF2, GPRC5D, SLC27A4, CHD8, ADAMTS18, GLUD2,
PREX2, TSPEAR, SLC39A4, GGPS1, OR4A15, WDR55, COL1A2, SCNN1B, FAM90A20, GPR179, ABCG5, CDC14B, MAGEC1, PCDHA7, TXLNA, ADRA2C, NXPE2, DDX17, RAPH1, TYMS, TMEM164, POLR3B, KIAA1210, TTLL8, ST14,
SEPTIN2, ZMIZ2, LINGO4, RRP9, TP53RK, LAMA4, TLN2, LIPA, WDR91, RPS6KB1, MN1, ZNF658, NR2F1, EIF2AK4, NR2E3, COLGALT1, ATP8A2, PNN, GALNT11, SFI1, STK38, MSH3, ZFP37, PADI2, HOXC11,
RBM12B, WBP11, PCDHA10, ROBO4, PEAK1, PLPBP, RAB6C, MLC1, ATAD5, ELOA, SPAG17, CPSF1, ESCO2, TNFSF14, FLCN, DRD2, CLTCL1, PPAN, TRERF1, GALNT9, TMEM132C, CDH19, DGCR6, MYO3B, PPP2R2B,
RTF1, YAP1, ZW10, MC3R, RMI2, PLEKHH1, RCAN1, CCNT2, PSKH1, XRCC1, H3-4, VCP, CSMD2, RPGRIP1, CNTLN, PCDH7, OR2H1, KHDRBS1, DPF1, ZNF33B, MGAT5, NCOA2, UBAC1, EIF4G1, CCDC122,
POM121C, PRDM11, EXOC2, GCN1, ATP13A4, GRM3, RAB4A, PRG4, RNF144A, PLEKHB2, CHUK, SLC1A4, ACTR3, HOXB6, PJA2, EIF2S2, SNRNP70, UBE4B, MORC3, ARHGAP5, ELP2, GGT5, WASHC5, POTEH, DCDC1,
MAN2A2, RASL11A, STRBP, COL12A1, CLASP1, PCDH15, BRD7, DPRX, ANKRD55, STEAP3, CCDC62, ZFHX4, ADAM19, IL17RE, SHANK1, PCID2, LAMP1, DROSHA, PINX1, ARHGEF2, TIAM1, ENPP4, NAV3, FAM167A, ABCA7,
MGAT4B, WHRN, CD4, H3C2, FILIP1, EFHB, EPHA10, HSPA12B, TET3, ZNF831, PALB2, TNFRSF25, TCEANC2, PHB1, CYP24A1, GLCE, LPXN, SLC4A11, ATG4C, MMGT1, PRR12, DOCK6, LAMB2, RC3H2, NSUN3,
MYO5B, CEP57, ZBTB35, CBX7, OGDH, PABPC1, ELN, SMC1A, SLC6A8, ASB2, PCDHGC4, TSKS, UBP1, KIF19, GPANK1, MAP3K6, SMARCA5, ZNRF4, LRRC8A, CHRDL2, TTK, KRTAP5-3, SLFN5, PCDHB15, FAM180B,
HARS2, PDGFRA, TBL1X, MID1, GPRIN3, CHRNB1, DENND1A, PCDHGB3, APC, UGGT2, PKP2, DMWD, OTOA, PCNX3, IMPDH2, ABCC4, AKNA, NOS3, HRNR, OR5AS1, STXBP4, MMACHC, POGK, GRWD1, PUS1,
GOLGA8F, PDCD11, WWC3, DHX40, SSX3, ZNF816, SLC25A2, ZNF34, CCNJL, STAB2, RAB14, PM20D1, ELK1, PKD1L2, KRTAP5-8, CAVIN2, MICU3, TEC, CBLC, SHC1, PITX1, MYO19, PEX16, ZNF680, SDR42E1,
CRTC1, KCNH4, SCD, TAS2R7, FRY, SEMA4C, ZNF449, CBX2, CACNA1I, LRRC45, GLYR1, UBQLN4, TRPA1, PPP1CC, MAP4K1, FBH1, LAMA3, SEMA5A, SHPRH, FBN2, USH2A, MCM9, SPDEF, CLCN2, ARHGAP12,
SPATA6, GHSR, ANKRD36C, RWDD2B, FLG, ZNF629, PGK1, APOO, UBE2Q2, TBL2, CDH4, TTC39A, ST6GALNAC6, FBXO17, PLEKHA8, APBA3, CTRL, SLC26A2, MUC5B, KIF13A, TRIP13, COCH, POLR2A, ZFC3H1, ADAMTSL4,
MCF2, ZCWPW1, SVEP1, RNF180, FDFT1, LGR6, ADGRB1, CABYR, ZFAND4, ADD1, JADE2, KIAA1755, STK11IP, WIPF2, SH2B3, TYRO3, MDGA1, IQCH, RPL22, TENM4, B4GALNT3, TRANK1, FNDC7, KDM5C, PDCL,
USP35, PSMD6, FOXS1, EPHA1, SPRR3, TCOF1, DOCK3, CNDP2, ITIH1, PHRF1, MDN1, IL37, ADGRF3, ZNF445, ACSS3, WNT6, CHRM2, NIPAL3, PRKDC, TMEM67, ZFP57, NUTM2A, RABEP1, ADAMTS13, ANKLE2,
ZNF850, CHFR, OPLAH, PLCB4, GLDN, CTNND1, ANGPTL4, TRIM8, LRP8, SEZ6, SHF, TRIM49C, CEL, SIDT2, SYVN1, DARS2, IFNL3, NEFH, RRM2, LRRC31, CEP290, APP, SLC9D1, RIN1, DLX2,
DCAF8L1, AK8, HMCN1, HDC, FGD6, NPLOC4, MICB, PADI4, MYH15, HSD11B1L, LCE1C, CARD9, BEGAIN, GPR158, ASGR1, FLT1, TMEM132B, ADAMTSL1, PDCD6IP, CDK5RAP2, GSE1, COL9A2, LCA10, ZNF839, KHSRP,
NRAP, BMPR2, NALCN, COL4A4, METTL18, TMEM94, FIG4, STOX1, POLR3C, VPS41, ZNF408, HHIPL1, SMARCA2, FFAR2, NEK9, CWF19L2, MKRN3, GPR155, FNDC3B, CEP76, PODXL, EIF4ENIF1, KLHL5, NEU4, GRID1,
CRYAA, TAS2R40, ZNF626, CASS4, VPS13B, BORCS5, MTFMT, SCN3B, CTU2, PRDM15, DNAI3, SMARCD3, SETX, ZNF606, WNT8B, LAMB1, CUBN, POSTN, AGO3, MRPS9, CCR4, PARP1, EZR, IGSF1, LRRC7,
ENPP2, ZNF714, PIK3C2A, TOM1, TSSK6, TSPAN33, TMUB1, FN1, DNAH5, KRTAP29-1, ALPK2, BEST4, NRBP1, SLC43A3, PTPRM, METTL4, TNKS, SH3KBP1, HINFP, ZFYVE26, CRACD, CDON, PCLO, ESR1, TMEM234,
CCDC22, ZNF671, RABIF, CBFA2T2, PLK1, SOX13, BOLA3, CYBB, CDK2, ADAM15, ORC5, PGGT1B, CFP, GAS6, NAALADL1, NOTCH4, CLIC2, MARCHF8, HCFC2, ZSWIM8, HCRTR1, SLC22A6, RGL1, CALHM6, SETD1A,
PCDHB10, PRDM4, CDH10, PPP1R10, PFAS, MCM3AP, GTF3C1, OAS3, MUC15, BLTP3B, MTDH, ADGRG4, IPO9, MROH2A, GOLGA7, DPCD, CEP128, GPATCH8, ERBIN, PPP4R3B, LRRC40, KIF12, ABCB11, ALS2, SEC14L2,
GOLIM4, EPB41L1, AQP8, KCTD5, RUNX1, METTL13, DIAPH2, METTL2A, KCNQ4, SLITRK5, SEMA4G, ITGA9, GBF1, SERINC2, MUC3B, MYH7, ANKRD27, SOS2, PHYHIP, JCAD, COL6A3, KAT6B, PDIA6, ARID1B, EIF4B,
POLR2C, LEF1, MICAL3, ZNF91, IRS1, HJURP, TEPSIN, LILRB3, TMEM119, NOC3L, ATP1B4, ABCG4, PLA2G4D, ABCD2, OR2L2, SLC16A12, DLGAP2, CNTN4, ANKRD36BP1, NDUFAF4, CHST4, CCDC88B, RNF139, DDI2, RYR3,
TSR1, OR7E5P, ZP4, DNAH10, EYA2, TLR9, TACC2, BSCL2, TOMM70, MUC12, SIN3A, INSC, PCDHA1, NFKBIB, CUL9, CRISPLD1, MYO3A, HUWE1, CDK11B, DPP6, NR3C1, DEPDC5, TDRD12, GHITM, CACNG5,
MED23, GNA14, SLC25A16, NOP14, DOCK9, LRP11, CRY2, KPNB1, IFRD2, AVPR1A, UNC5B, FOXO1, PTPRT, SCRIB, ME3, TAGAP, BCLAF1, TAF2, RASSF9, UBXN6, KRT222, LSM14B, PNLIPRP1, SARS2, RNPEP,
PCDHB8, OR7D4, DYTN, NEURL1, CCDC61, KCNK13, GSPT1, DDX55, NOS1, SGO2, NPC1, LRRK1, ANKRD17, ZNF540, CABS1, THOC3, CABLES1, TOE1, NCAN, CYB5R2, KIR2DL3, SAMD14, OR1E1, RNFT2, NOX4,
MINDY3, GPNMB, LAX1, DOCK5, TBX5, SYCP2, CDH20, FZD10, KLK15, PCDH17, EVPL, RYR1, SLC40A1, PDGFB, CASR, MEGF8, ZNFX1, ICE1, DMD, RFX2, ZC3H12B, HBS1L, KLHL23, HCCS, HDHD5,
ZNF236, PHLDB1, NAA80, IFT70A, CLDND2, ASNSD1, CNN2, BSPRY, TNRC6B, NOAZFP, SNX19, ACRBP, URGCP, OR2T5, ACBD3, EGF, PAN2, NOCT, USP32, CHST13, CLPTM1L, SACS, CASP14, CDHR5, POP1,
KLHL6, CKB, CARMIL2, BAG3, SACK1H, PKD2L1, THBS3, SMARCAD1, NLRP6, DRC10, EPSTI1, DTX3L, ABTB1, ZNF175, TG, PLCD3, AGA, DLG4, KRTAP10-3, GPRIN1, PLA2G4A, BICD1, NCKAP5L, PRR14, CRYGS,
DNALI1, ZNF141, RADIL, FRMPD4, SLC8B1, HNF4G, PLCE1, DPY19L1, DRC12, HIPK4, PSTK, COL22A1, TTF1, ZBTB33, GPAA1, FASTKD3, MRPL3, SECISBP2L, FAHD2A, PCDHGA4, ERCC6, NOTCH1, HEG1, MAMSTR, UBE4A,
RANGAP1, ARID2, FAM177B, CCDC88C, SQOR, NUDCD1, APOL4, HECA, EXT2, CLN8, CD1A, GPAT2, TRPC4AP, DCAF12L1, CEP350, MAPK7, FAM234A, AVEN, ATPSCKMT, MKI67, LAMB3, ZDHHC6, BUD13, PARD3B, NAPB,
COL4A2, OSCAR, HTT, SLC25A39, RAB43, KIRREL2, FREM1, BRAF, ZFP41, SYNE1, VN1R2, ZNF260, KMT2D, MFSD2B, ZCCHC2, U2AF2, TLCD3B, LAMA1, PORCN, DERL2, NPAS4, CEACAM18, AKAP1, PHOX2A, DOK7,
TPD52L1, FOXO6, ZBED4, CNNM2, RP1, EPB41L5, TRPC7, TRDN, CHD6, CHMP4C, KDM8, UNC93B6, FLII, EPB41L4B, STARD9, HEPHL1, ATXN1, RANBP2, CAND2, FBXL12, PRSS16, FLAD1, ZC3H11A, ERVW-1, CTNND2,
RXFP2, RNF2, TMPRSS9, STK36, BPTF, ADAMTSL3, SGIP1, ARHGAP28, PYGL, STRN, EPB41, LCN10, HLA-C, ACKR5, DPP7, CYP4F3, ZNF35, ANK3, CDH23, TSPAN14, TOGARAM2, UBR4, CACNA1C, LIMK1, PMPCA,
ADCK5, HCRTR2, ISLR2, PTCH1, RPS6KA1, USP54, SOX11, TAPBP, CYP4V2, TAAR1, TLR8, NUDCD3, MED1, UBE2L6, ZNF557, PTPN18, PRDM14, PAIP2B, ST8SIA5, PCDH9, TEX10, ABRAXAS2, BANP, AMBRA1, SCAF1,
FAM124A, NR2C2, DDO, UMOD, HCAR2, ZNF451, NUP205, CPN2, NOTCH2, ENOX1, NCKAP1L, SCUBE2, TLL2, MIPOL1, CCAR2, SMC6, RIPPLY1, POLR3GL, ZNF10, TEX14, CARS1, USP26, ILDR2, KLHL3, ST6GALNAC2,
UTP15, SV2B, IRS2, PLXNA3, MLH1, ANKS6, ANKRD20A4P, PABPC4, CCT7, OR13A1, PTPRU, NLRP8, GRTP1, ZNG1A, PIGW, ZNF585A, TNS2, TTC16, SAMD4A, PKD1L1, TP53, UBAP2L, OR2L13, PRRC2C, AFDN,
C6, LRP1B, SDC3, TNNI1, OR51E1, DSC1, SMTN, LALBA, ZNF668, PXN, HDAC7, SIRT5, SAE1, PCDHB18P, EIF2AK2, BCOR, RICTOR, RNF10, ZNF225, ABCA12, CARNS1, PCDHGB1, BACH1, SLC39A14, ZNF462,
SLCO5A1, R3HDML, MVK, KIF3A, DPP9, ZIM2, ZNF227, BAIAP2L1, PSIP1, ATMIN, HAGHL, SLC8A2, TRPM3, PSMA8, RINT1, KLHL1, CCDC60, MINPP1, ATP11B, CRISPLD2, NPEPPS, LEMD1, PDE4DIP, GRK6, XDH,
ERAP1, LIN54, IQSEC1, PUS7, TCF20, MTMR1, ROBO2, PAPSS2, ELMO2, ANKRD26, TAF7, NPAS3, ATP2C1, FBXO40, STAT3, EP400, TSPAN19, LYG2, D2HGDH, KIRREL3, EIF5A, CCDC157, E4F1, EML5, IP6K3,
LCTL, AKR1B10, INTS2, PAAF1, TRIM28, ADAM21, CORIN, ZNF177, COL6A6, MRPS7, NPDC1, SPAG6, OR2T33, AFG2B, PML, ODAD1, ATE1, EHD1, TUBGCP6, TCF4, OR6B3, SDK2, SLC25A46, TGM1, PFKFB3,
DSCAML1, ZNF20, RIOX2, KLHDC2, NCR2, HERC6, HHLA1, UBR5, ZNF725P, RTTN, CFAP65, TNFRSF10A, DOCK2, LAMC3, NASP, CIMIP4, PARP3, SPTA1, MUC2, ROCK1, OR2A5, THSD7B, H4C12, LENG1, PIK3R5,
B4GALNT4, IL6ST, SQLE, NOS1AP, TBC1D24, GPD2, SENP5, OASL, PHKG1, CYP4B1, FGB, SDK1, GIP, RNF40, PDCD10, FMN1, SPINK5, CHD2, GRM8, LRTM1, BRCA1, AP2B1, MED13, CUL7, ADAMTS12,
MINK1, EFS, KDM6B, SRRM3, MYH11, CCDC43, PKN1, GATA1, FASN, SEMA3F, AKR1E2, ARF5, SCAF4, NINL, ZNF566, TSPYL6, PASD1, CES1, BPIFB6, DAZAP1, TUBGCP5, CCDC102A, SLC22A2, GNPTG, MAP1S,
ZNF197, LCLAT1, PLEKHO2, MGAT3, SULF1, CLSTN1, HMBOX1, ISYNA1, GRIN1, ADAM22, JAKMIP1, DCST2, KIAA0825, ERCC6L, LRP6, DTHD1, LINGO2, ACO1, HOXC12, UBE3C, TIGD3, CHPT1, SYCP3, MAGEA12, DNAH3,
TRH, PLOD3, ASIC3, BHLHE40, SCYL3, GPRC5B, PLEKHN1, ACACB, CNTN1, TBC1D9B, PRAME, GXYLT1, F13A1, NLGN3, ALDH1A2, CIITA, MAML2, B3GNT3, DYSF, KAT2A, HECW2, PUM1, CNOT12, DDX31, ADGRA2,
NAV2, TTC33, NAPSB, TMEM120B, SI, FYB1, ACACA, CPXM2, BTBD8, FAM111B, ZNF614, TEX30, RLF, ANKRD35, NHSL3, C4BPB, TMEM53, MYO1B, FCHO2, VIRMA, CGA, WTIP, USP40, TMEM131L, TULP1,
FCRL3, HCN4, ANAPC2, NMRK1, TCF3, SLC5A6, CCDC27, MYBPH, ANGEL1, POGZ, RSPH6A, CECR2, PIWIL2, LSM14A, TRIP12, UQCRC1, ZPBP, CLUH, PCGF6, MAP3K15, KIAA1671, USP13, PHF24, CSRNP1, RASSF1,
SIPA1, AP1S3, FNDC1, PLEKHA6, LOXL1, MAGI2, PKLR, CAV3, PTGR2, LAMC1, ZFAND1, RASAL2, GADL1, GREB1, SETD6, TUT7, KRT4, DENND2A, NEFM, IL10RB, ISX, CADPS2, ANKRD24, GLI3, UNC80,
ZSWIM3, BAZ1B, ZPR1, ARHGAP24, RTKN2, GAK, DNAH11, MTSS1, DUSP9, DOT1L, PTPRO, FERD3L, GRXCR2, PELP1, ZSWIM1, BCAP29, SNED1, FAM120A, ADGRL4, ZNF213, ZPLD1, SCN3A, ANKS3, POU3F3, STAB1,
EPHB6, AP2A2, FGF6, B3GALT1, TMC7, MED14, PQBP1, EIF2AK1, GALM, VDR, ZHX1, ZNF768, DNAJA3, CLIP4, DCUN1D1, CARM1, ZNF684, ZNF667, C2CD2, MAP2, ATAD3A, SH2D6, PSD, RNF183, COL4A3,
L2HGDH, DSP, UNC50, ANO3, KLHL17, BAG4, AKAP8, MYO16, NRIP1, HERC3, PRR5-ARHGAP8, MRPL43, TBC1D25, COL25A1, ZNF467, ANO7, ATN1, PDE4A, RUSC2, CABIN1, OR6K2, WDR7, IMPA1, TSLIG3B, ARID4A,
SNRNP200, NIP7, CASZ1, ENO4, OR2D3, C1QTNF4, NUP214, SLC43A2, IGLL5, F5, ASCL4, GNPNAT1, NSA2, CASK, PI4KB, TECTB, DZIP3, CACNA1H, MGA, PPL, PCSK5, PBK, TNPO3, RRM1, LRRC8E,
IL1RAP, CD96, SLC22A20P, ATP1A3, XRN1, COBL, SLCO4A1, TRIM40, ZNF740, CA5A, ZSCAN31, STRIP1, ITSN2, UMODL1, CDH3, KLHDC8B, MED16, CCIN, PTH1R, IL12RB2, UPF3A, TCF25, UBE2I, RABGGTB, PIK3R4,
TMC4, SEMA6C, PLAAT3, CDK8, DENND6B, ITIH5, TAS2R13, TM4SF19, ECE2, KIAA1958, CDK13, LIPI, ICOSLG, FAM193A, ACSM3, AKAP9, FGD5, TENM1, DNMT3A, MRPL17, SHOC2, DDX24, LMAN1, CHRNA4, KSR2,
MAPK15, CYB561D2, CEP164, SEL1L, ROBO1, STAT6, APOL2, ABCA2, SLC22A16, ZNF292, ZNF90, FLNC, PTPRB, RFX4, NEDD9, PAPPA2, MYF6, DNAJC13, GPR20, PITRM1, SASH1, HABP4, UNC45B, CYP2U1, BIRC2,
KRT6B, CACNA1D, FARP2, ADGRA3, NCAPH2, VARS2, FBXW9, HFM1, SCN1A, NAGLU, SLC19A2, GOLGA2, DST, HTR1F, ZSCAN18, IGSF9B, TKFC, DPH1, DGCR2, HAND2, TYR, STK32B, SOX12, SLC9C2, WIZ,
ASTE1, RNF43, IGSF6, RIPOR1, BTBD6, FANCA, TENT5D, MMP9, INPP5A, GPR132, FCRL4, PPRC1, SLC19A1, CYP7B1, ZNF454, AHNAK, ULK1, MPEG1, HRC
